CCDC151
Homo sapiens, Enrichr library BioPlex 2017

Set type: proteins that physically interact with the named protein or belong to its complex
Resource: http://bioplex.hms.harvard.edu/

Genes (19):
ALKBH2, CCDC22, CENPH, CEP170, COMMD2, COMMD3, COMMD8, FBXL4, GOLGA5, IFT22, IFT46, IFT74, IFT81, IFT88, MTFR1, NSMCE4A, RGPD5, SNAPIN, TRIM44
